Organism: Homo sapiens
Source: Harmonizome dataset GO Molecular Function Annotations 2015
Set type: molecular function

Genes (54):
- AR (androgen receptor)
- ESR1 (estrogen receptor 1)
- ESR2 (estrogen receptor 2)
- ESRRA (estrogen related receptor alpha)
- ESRRB (estrogen related receptor beta)
- ESRRG (estrogen related receptor gamma)
- GPER1 (G protein-coupled estrogen receptor 1)
- HNF4A (hepatocyte nuclear factor 4 alpha)
- HNF4G (hepatocyte nuclear factor 4 gamma)
- LEF1 (lymphoid enhancer binding factor 1)
- NKX3-1 (NK3 homeobox 1)
- NR0B1 (nuclear receptor subfamily 0 group B member 1)
- NR0B2 (nuclear receptor subfamily 0 group B member 2)
- NR1D1 (nuclear receptor subfamily 1 group D member 1)
- NR1D2 (nuclear receptor subfamily 1 group D member 2)
- NR1H2 (nuclear receptor subfamily 1 group H member 2)
- NR1H3 (nuclear receptor subfamily 1 group H member 3)
- NR1H4 (nuclear receptor subfamily 1 group H member 4)
- NR1I2 (nuclear receptor subfamily 1 group I member 2)
- NR1I3 (nuclear receptor subfamily 1 group I member 3)
- NR2C1 (nuclear receptor subfamily 2 group C member 1)
- NR2C2 (nuclear receptor subfamily 2 group C member 2)
- NR2E1 (nuclear receptor subfamily 2 group E member 1)
- NR2E3 (nuclear receptor subfamily 2 group E member 3)
- NR2F1 (nuclear receptor subfamily 2 group F member 1)
- NR2F2 (nuclear receptor subfamily 2 group F member 2)
- NR2F6 (nuclear receptor subfamily 2 group F member 6)
- NR3C1 (nuclear receptor subfamily 3 group C member 1)
- NR3C2 (nuclear receptor subfamily 3 group C member 2)
- NR4A1 (nuclear receptor subfamily 4 group A member 1)
- NR4A2 (nuclear receptor subfamily 4 group A member 2)
- NR4A3 (nuclear receptor subfamily 4 group A member 3)
- NR5A1 (nuclear receptor subfamily 5 group A member 1)
- NR5A2 (nuclear receptor subfamily 5 group A member 2)
- NR6A1 (nuclear receptor subfamily 6 group A member 1)
- OR51E2 (olfactory receptor family 51 subfamily E member 2)
- PAQR7 (progestin and adipoQ receptor family member 7)
- PAQR8 (progestin and adipoQ receptor family member 8)
- PGR (progesterone receptor)
- PGRMC2 (progesterone receptor membrane component 2)
- PPARA (peroxisome proliferator activated receptor alpha)
- PPARD (peroxisome proliferator activated receptor delta)
- PPARG (peroxisome proliferator activated receptor gamma)
- RARA (retinoic acid receptor alpha)
- RARB (retinoic acid receptor beta)
- RARG (retinoic acid receptor gamma)
- RORA (RAR related orphan receptor A)
- RORC (RAR related orphan receptor C)
- RXRA (retinoid X receptor alpha)
- RXRB (retinoid X receptor beta)
- RXRG (retinoid X receptor gamma)
- THRA (thyroid hormone receptor alpha)
- THRB (thyroid hormone receptor beta)
- VDR (vitamin D receptor)

Gene list: steroid hormone receptor activity
Combining with a steroid hormone and transmitting the signal within the cell to initiate a change in cell activity or function. (Gene Ontology, GO_0003707)
Link: http://amigo.geneontology.org/amigo/term/GO:0003707
